Organism: Mus musculus
Source: Alliance of Genome Resources disease annotations
Evidence codes: IEA electronic annotation

Associated genes (1):
- Vps37a (vacuolar protein sorting 37A): implicated via orthology, IEA based on VPS37A (Hsa)

Disease: hereditary spastic paraplegia 53
A hereditary spastic paraplegia that has material basis in mutation in the VPS37A gene on chromosome 8p22.
Identifier: DOID:0110805
Synonyms: autosomal recessive spastic paraplegia 53; autosomal recessive spastic paraplegia type 53; SPG53
Parent terms: is a autosomal recessive disease; is a hereditary spastic paraplegia
